# calpain complex

Organism: Xenopus tropicalis
Source: Gene Ontology annotations
Aspect: cellular component
Evidence codes: IBA biological aspect of ancestor

A calcium-dependent protease complex that processes its substrate by limited proteolysis rather than degrading it. In some cases limited proteolysis is required for the activation of its substrate.

Genes annotated directly (1):
- capns2 (calpain, small subunit 2): part of, IBA

Identifier: GO:0110158
Parent terms: is a caspase complex; part of cytoplasm
